Transcription factor: ZNF85 (zinc finger protein 85)
Species: Homo sapiens
Database: ChEA3 tissue library, innate immunity
Content: genes co-expressed with the factor in samples of this tissue

Co-expressed genes (300):
CLEC20A NME6 HNRNPA3P15 ITGB3BP TAPBPL RPS6P25 NEIL1 AL354828.1 NUBPL TMEM80 C10orf95 FBXO42 OR10V3P ZNF630 TRPC3 TTC16 AC016142.1 AC104981.1 AL133335.1 FAAP24 RP3-499B10.3 PMS1 FLG2 AL137860.1 KIF19
KLHL14 ZNF2 WASHC2EP TAT IDNK CFAP68 RP1-130H16.18 SLC13A4 ORC2 RP11-531F16.3 UGT2B4 ARHGAP24 PTCHD1 CYP2B7P AKNAD1 IPO5P1 RP11-1016B18.1 AL365202.1 GOLGA8F ARHGAP42P4 RP11-700F16.2 CDC42P1 ZNF713 RP3-340H11.2 BCL2L15
RGR RP11-244E17.1 SMPD4P1 UBXN8 CPLX4 ZNF875 SDHAP3 ARMC8 CTD-2547L16.3 CTC-559E9.6 ZNF708 PPP2R1B POU6F2 VDAC1P8 ZNF343 TMC1 SWSAP1 MITD1 EPM2A SNX29P2 COX6B2 TANGO6 GNGT1 ANKRA2 NBPF2P
RXYLT1 CACNB4 RP11-43F13.1 SEC14L4 C9orf85 ZDHHC13 NTAQ1 NDUFAF7 SNHG33 AC008686.1 MRLN DUSP28 ZNF701 MISP ENAM RBPMSLP SLC6A4 CEP43 TCAF1P1 RNASEL PRMT7 RP11-260N14.1 PCCA TIMM10B GOLGA8G
ACKR2 SLC35D1 OR2Y1 CTD-2290P7.1 ERV3-1 AC016582.2 TMEM14B ZNF737 MTBP COL6A4P1 RP11-109N23.5 RP11-592N21.1 PON3 CENPUP2 NPAT RP1-217P22.2 GLYCTK ZNF43 AL049794.1 TMEM191C AC109829.2 AC000367.1 OR1AB1P RPL31P9 RPS3AP32
REDIC1 SCLY CTB-167G5.3 REXO1L2P AC087392.1 AC019185.3 BX072566.1 RPL23AP30 RP11-183G22.1 COX6CP6 DEFB108B RP11-388E23.3 ATP5MC1P5 FAHD2B DUX4L33 KRTAP13-6P DDI1 RP11-87N24.1 RP11-113A11.1 CTC-224D3.1 IQCF5 CKMT2 PXMP4 RPS18P6 SNRPEP3
RP11-213G2.5 RPL7AP60 SLC22A25 ZNF273 EIF4BP5 ADAM3A RASSF9 RP11-347C12.8 RP11-481E4.1 RPL7P1 LSM2 ATG4C FAM153A PHYHD1 ADH7 RPL30P15 RP11-609L3.2 SPDYE10 RP11-732A19.1 IGLV2-14 ART4 RP11-266K4.1 RP11-78F17.3 GVQW1 RP11-362I1.2
ATP6V0CP3 ZNF415P1 SLC38A8 SENP8 IL5 IGHV1-18 TAS2R50 RP11-294C11.5 MED28P7 TCEAL1 PIP5KL1 RP11-662B19.1 BRI3P1 RP11-388G3.1 ARIH2OS AC004980.10 RP11-320P11.1 CH17-39B16.5 BUD13P1 RP11-115M14.1 SUSD3 GPHRA ACNATP RP11-712B9.5 ABCC8
RP11-162I7.2 AC114812.9 OR5C1 CCDC33 RP11-252A24.8 TRIM80P ACSM6 UNGP3 PHKA1P1 CTD-2583A14.10 PSG4 FUT1 RP11-68I18.2 FAM153B KYAT1 TMA16 RP11-767L7.1 CYP17A1 BNIP3P5 RP11-727A23.8 C2CD4A CSTF1 AC096921.2 ZNF98 RP11-10G12.2
MSMP AC017035.2 RPS3P7 GOT2 RP11-429P3.2 AL022578.1 TSLIG3C DZANK1 RPL23AP55 RP11-638I8.1 IARS2P1 RP11-178C3.6 CTD-2026D20.3 CTD-2206N4.4 RP11-266L9.1 RP11-335F8.2 RP11-1348G14.7 C1orf141 HMGN2P19 SLC28A2 RP11-132A1.6 ZNF300P1 VENTXP4 RPL10AP1 SNAPC5
DPY19L2P3 CTD-2158P22.1 TMEM143 PARS2 ZNF578 HMGN2P20 RP11-46I8.1 ERICH6B RP11-754I20.3 RP11-1H15.1 RP11-551L14.4 AC073476.1 SEPTIN7P2 ALKAL2 RPS6P20 TMEM14EP ZNF780A OR4C7P AC009517.2 ASB11 EPS15P1 RPS3AP54 ZNF675 LPAR5 OR13I1P
UBA52P6 CTD-2651B20.4 LMO7DN MTCYBP6 ARV1 SMUG1 CCL16 ARMC6 IGHV5-78 RPL7P34 SUGT1P3 HINT1P1 LGALS9DP MRPL9 DEFB108A RPSAP21 MRPS18AP1 RPL7P6 HSFY5P ZNF141 TPH1 CTD-2568A17.1 FAM90A22 IMP3 FBXW9
